Relations of Homo sapiens BIRC3 in curated interaction databases, through Pathway Commons (part 1 of 2)

BIRC3 interacts with AAAS (BioGRID) [PMID 30948266]; AARS1 (BioGRID) [PMID 30948266]; ABCD3 (BioGRID) [PMID 30948266]; ABCE1 (BioGRID) [PMID 30948266]; ABCF1 (BioGRID) [PMID 30948266]; ABCF2 (BioGRID) [PMID 30948266]; ACAD9 (BioGRID) [PMID 30948266]; ACAT1 (BioGRID) [PMID 30948266]; ACIN1 (BioGRID) [PMID 30948266]; ACLY (BioGRID) [PMID 30948266]; ACO2 (BioGRID) [PMID 30948266]; ACOT13 (BioGRID) [PMID 30948266]; ACSL3 (BioGRID) [PMID 30948266]; ACTG1 (BioGRID) [PMID 30948266]; ACTL6A (BioGRID) [PMID 30948266]; ACTN4 (BioGRID) [PMID 30948266]; ACTR1A (BioGRID) [PMID 30948266]; ACTR2 (BioGRID) [PMID 30948266]; ACTR3 (BioGRID) [PMID 30948266]; ADAR (BioGRID) [PMID 30948266]; ADCY4 (BioGRID) [PMID 30948266]; ADGRA3 (BioGRID) [PMID 30948266]; ADSL (BioGRID) [PMID 30948266]; ADSS2 (BioGRID) [PMID 30948266]; AFDN (BioGRID) [PMID 30948266].
BIRC3 interacts with AGK (BioGRID) [PMID 30948266]; AGPS (BioGRID) [PMID 30948266]; AHCY (BioGRID) [PMID 30948266]; AHSA1 (BioGRID) [PMID 30948266]; AIFM1 (BioGRID) [PMID 30948266]; AIMP1 (BioGRID) [PMID 30948266]; AKR1B1 (BioGRID) [PMID 30948266]; ALDH18A1 (BioGRID) [PMID 30948266]; ALDH1B1 (BioGRID) [PMID 30948266]; ALDH2 (BioGRID) [PMID 30948266]; ALDH3A2 (BioGRID) [PMID 30948266]; ALDOA (BioGRID) [PMID 30948266]; ALDOC (BioGRID) [PMID 30948266]; ALYREF (BioGRID) [PMID 30948266]; AMOT (BioGRID) [PMID 30948266]; ANAPC7 (BioGRID) [PMID 30948266]; ANP32A (BioGRID) [PMID 30948266]; ANP32B (BioGRID) [PMID 30948266]; ANP32E (BioGRID) [PMID 30948266]; ANXA2 (BioGRID) [PMID 30948266]; ANXA5 (BioGRID) [PMID 30948266]; ANXA6 (BioGRID) [PMID 30948266]; AP1M1 (BioGRID) [PMID 30948266]; AP2A1 (BioGRID) [PMID 30948266]; AP2M1 (BioGRID) [PMID 30948266].
BIRC3 interacts with AP3B1 (BioGRID) [PMID 30948266]; API5 (BioGRID) [PMID 30948266]; APLP2 (BioGRID) [PMID 30948266]; APMAP (BioGRID) [PMID 30948266]; APOB (BioGRID) [PMID 30948266]; AQR (BioGRID) [PMID 30948266]; ARCN1 (BioGRID) [PMID 30948266]; ARF1 (BioGRID) [PMID 30948266]; ARF4 (BioGRID) [PMID 30948266]; ARHGDIA (BioGRID) [PMID 30948266]; ARL8A (BioGRID) [PMID 30948266]; ARPC1A (BioGRID) [PMID 30948266]; ARPC2 (BioGRID) [PMID 30948266]; ARPC4 (BioGRID) [PMID 30948266]; ASF1A (BioGRID) [PMID 30948266]; ASNS (BioGRID) [PMID 30948266]; ATAD2 (BioGRID) [PMID 30948266]; ATAD3A (BioGRID) [PMID 30948266]; ATF1 (BIND/BioGRID) [PMID 15806162, 30948266]; ATF2 (BIND) [PMID 15546613]; ATIC (BioGRID) [PMID 30948266]; ATL2 (BioGRID) [PMID 30948266]; ATP13A1 (BioGRID) [PMID 30948266]; ATP1A1 (BioGRID) [PMID 30948266]; ATP1B3 (BioGRID) [PMID 30948266].
BIRC3 interacts with ATP2A2 (BioGRID) [PMID 30948266]; ATP2B1 (BioGRID) [PMID 30948266]; ATP2B3 (BioGRID) [PMID 30948266]; ATP5F1A (BioGRID) [PMID 30948266]; ATP5F1B (BioGRID) [PMID 30948266]; ATP5F1C (BioGRID) [PMID 30948266]; ATP5MG (BioGRID) [PMID 30948266]; ATP5PB (BioGRID) [PMID 30948266]; ATP5PO (BioGRID) [PMID 30948266]; ATP6V0D1 (BioGRID) [PMID 30948266]; ATP6V1A (BioGRID) [PMID 30948266]; ATP6V1H (BioGRID) [PMID 30948266]; ATP8B4 (BioGRID) [PMID 30948266]; ATR (BioGRID) [PMID 30948266]; ATXN10 (BioGRID) [PMID 30948266]; AUP1 (BioGRID) [PMID 30948266]; AZGP1 (BioGRID) [PMID 30948266]; BAG6 (BioGRID) [PMID 30948266]; BAZ1A (BioGRID) [PMID 30948266]; BAZ1B (BioGRID) [PMID 30948266]; BCAP31 (BioGRID) [PMID 30948266]; BCCIP (BioGRID) [PMID 30948266]; BCL10 (BioGRID) [PMID 10753917, 11466612, 16395405, 16775419, 33961781]; BCL3 (BIND) [PMID 15829968]; BCLAF1 (BioGRID) [PMID 30948266].
BIRC3 interacts with BECN1 (BioGRID) [PMID 32968279]; BIRC2 (BioGRID/HPRD) [PMID 17069460, 18570872, 18635759, 18997794, 19898473]; BIRC5 (BioGRID) [PMID 15218035]; BLMH (BioGRID) [PMID 30948266]; BMS1 (BioGRID) [PMID 30948266]; BOLA2 (BioGRID) [PMID 30948266]; BOLA2B (BioGRID) [PMID 30948266]; BRIX1 (BioGRID) [PMID 30948266]; BSG (BioGRID) [PMID 30948266]; BUB3 (BioGRID) [PMID 30948266]; BYSL (BioGRID) [PMID 30948266]; BZW1 (BioGRID) [PMID 30948266]; C1QBP (BioGRID) [PMID 30948266]; C1orf35 (BioGRID) [PMID 30948266]; CA2 (BioGRID) [PMID 30948266]; CACNA2D2 (BioGRID) [PMID 30948266]; CACYBP (BioGRID) [PMID 30948266]; CAD (BioGRID) [PMID 30948266]; CALCOCO2 (BioGRID) [PMID 30948266]; CALML5 (BioGRID) [PMID 30948266]; CALR (BioGRID) [PMID 30948266]; CALU (BioGRID) [PMID 30948266]; CAMK2B (BioGRID) [PMID 30948266]; CAND1 (BioGRID) [PMID 30948266]; CANX (BioGRID) [PMID 30948266].
BIRC3 interacts with CAP1 (BioGRID) [PMID 30948266]; CAPRIN1 (BioGRID) [PMID 30948266]; CAPZA1 (BioGRID) [PMID 30948266]; CAPZA2 (BioGRID) [PMID 30948266]; CAPZB (BioGRID) [PMID 30948266]; CASP1 (BioGRID) [PMID 22195745]; CASP10 (BioGRID) [PMID 15069192]; CASP3 (BIND/BioGRID/HPRD) [PMID 9384571, 10862606, 17069460]; CASP7 (BIND/BioGRID/HPRD) [PMID 9384571, 10862606, 16339151, 30948266]; CASP8 (BioGRID/HPRD) [PMID 12887920, 15069192, 27810922]; CASP9 (IntAct/BioGRID/HPRD) [PMID 9545235, 15069192, 16339151, 16701639, 21988832, 25241761]; CBR1 (BioGRID) [PMID 30948266]; CBS (BioGRID) [PMID 30948266]; CBX3 (BioGRID) [PMID 30948266]; CC2D2A (BioGRID) [PMID 30948266]; CCAR1 (BioGRID) [PMID 30948266]; CCAR2 (BioGRID) [PMID 30948266]; CCDC38 (BioGRID) [PMID 30948266]; CCDC47 (BioGRID) [PMID 30948266]; CCDC86 (BioGRID) [PMID 30948266]; CCT2 (BioGRID) [PMID 30948266]; CCT3 (BioGRID) [PMID 30948266]; CCT4 (BioGRID) [PMID 30948266]; CCT5 (BioGRID) [PMID 30948266]; CCT6A (BioGRID) [PMID 30948266].
BIRC3 interacts with CCT7 (BioGRID) [PMID 30948266]; CCT8 (BioGRID) [PMID 30948266]; CD40 (HPRD) [PMID 11562359, 18635759]; CD40LG (BioGRID) [PMID 23918987]; CD47 (BioGRID) [PMID 30948266]; CDC37 (BioGRID) [PMID 30948266]; CDC42 (BioGRID) [PMID 30948266]; CDC5L (BioGRID) [PMID 30948266]; CDC73 (BioGRID) [PMID 30948266]; CDCA2 (BioGRID) [PMID 30948266]; CDK1 (BioGRID) [PMID 30948266]; CDK2 (BioGRID) [PMID 30948266]; CDK4 (BioGRID) [PMID 30948266]; CDKN2A (BioGRID) [PMID 30948266]; CDSN (BioGRID) [PMID 30948266]; CEBPZ (BioGRID) [PMID 30948266]; CENPF (BioGRID) [PMID 30948266]; CENPV (BioGRID) [PMID 30948266]; CFL1 (BioGRID) [PMID 30948266]; CFLAR (BioGRID) [PMID 33469115]; CHAF1A (BioGRID) [PMID 30948266]; CHCHD3 (BioGRID) [PMID 30948266]; CHD1 (BioGRID) [PMID 30948266]; CHD4 (BioGRID) [PMID 30948266]; CHERP (BioGRID) [PMID 30948266].
BIRC3 interacts with CHMP4B (BioGRID) [PMID 30948266]; CHORDC1 (BioGRID) [PMID 30948266]; CHST13 (BioGRID) [PMID 30948266]; CHST2 (BioGRID) [PMID 30948266]; CHTOP (BioGRID) [PMID 30948266]; CHUK (BIND) [PMID 15494311, 15808510]; CKAP4 (BioGRID) [PMID 30948266]; CKAP5 (BioGRID) [PMID 30948266]; CKB (BioGRID) [PMID 30948266]; CKMT1A (BioGRID) [PMID 30948266]; CKMT1B (BioGRID) [PMID 30948266]; CLCA2 (BioGRID) [PMID 30948266]; CLIC1 (BioGRID) [PMID 30948266]; CLINT1 (BioGRID) [PMID 30948266]; CLPB (BioGRID) [PMID 30948266]; CLPX (BioGRID) [PMID 30948266]; CLTA (BioGRID) [PMID 30948266]; CLTC (BioGRID) [PMID 30948266]; CLUH (BioGRID) [PMID 30948266]; CMYA5 (BioGRID) [PMID 30948266]; CNOT1 (BioGRID) [PMID 30948266]; COASY (BioGRID) [PMID 30948266]; COIL (BioGRID) [PMID 30948266]; COLGALT1 (BioGRID) [PMID 30948266]; COMMD1 (BioGRID) [PMID 14685266].
BIRC3 interacts with COPA (BioGRID) [PMID 30948266]; COPB1 (BioGRID) [PMID 30948266]; COPB2 (BioGRID) [PMID 30948266]; COPE (BioGRID) [PMID 30948266]; COPG1 (BioGRID) [PMID 30948266]; COPS3 (BioGRID) [PMID 30948266]; COPS4 (BioGRID) [PMID 30948266]; CORO1C (BioGRID) [PMID 30948266]; COX4I1 (BioGRID) [PMID 30948266]; CPOX (BioGRID) [PMID 30948266]; CPSF1 (BioGRID) [PMID 30948266]; CPSF3 (BioGRID) [PMID 30948266]; CPSF7 (BioGRID) [PMID 30948266]; CREB1 (BIND) [PMID 15806162]; CREBBP (BIND) [PMID 15808510]; CRKL (BioGRID) [PMID 30948266]; CRNKL1 (BioGRID) [PMID 30948266]; CS (BioGRID) [PMID 30948266]; CSE1L (BioGRID) [PMID 30948266]; CSNK1E (BioGRID) [PMID 30948266]; CSNK2A1 (BioGRID) [PMID 30948266]; CSNK2A2 (BioGRID) [PMID 30948266]; CSNK2B (BioGRID) [PMID 30948266]; CSRP2 (BioGRID) [PMID 30948266]; CSTA (BioGRID) [PMID 30948266].
BIRC3 interacts with CSTB (BioGRID) [PMID 30948266]; CSTF1 (BioGRID) [PMID 30948266]; CSTF3 (BioGRID) [PMID 30948266]; CTBP2 (BioGRID) [PMID 30948266, 32553630]; CTNNB1 (BIND) [PMID 15592430, 15829968]; CTNNBL1 (BioGRID) [PMID 30948266]; CTNND1 (BioGRID) [PMID 30948266]; CTPS1 (BioGRID) [PMID 30948266]; CTR9 (BioGRID) [PMID 30948266]; CTSD (BioGRID) [PMID 30948266]; CTTN (BioGRID) [PMID 30948266]; CWC22 (BioGRID) [PMID 30948266]; CXCR4 (BioGRID) [PMID 30948266]; CYB5R3 (BioGRID) [PMID 30948266]; CYCS (BioGRID) [PMID 30948266]; CYFIP2 (BioGRID) [PMID 21988832, 30948266]; DAP3 (BioGRID) [PMID 30948266]; DARS1 (BioGRID) [PMID 30948266]; DARS2 (BioGRID) [PMID 30948266]; DAZAP1 (BioGRID) [PMID 30948266]; DBN1 (BioGRID) [PMID 30948266]; DBNL (BioGRID) [PMID 30948266]; DBT (BioGRID) [PMID 30948266]; DCAF13 (BioGRID) [PMID 30948266]; DCAF7 (IntAct/BioGRID) [PMID 23524849, 30948266].
BIRC3 interacts with DCD (BioGRID) [PMID 30948266]; DCTN1 (BioGRID) [PMID 30948266]; DDB1 (BioGRID) [PMID 30948266]; DDOST (BioGRID) [PMID 30948266]; DDX1 (BioGRID) [PMID 30948266]; DDX10 (BioGRID) [PMID 30948266]; DDX17 (BioGRID) [PMID 30948266]; DDX18 (BioGRID) [PMID 30948266]; DDX19A (BioGRID) [PMID 30948266]; DDX21 (BioGRID) [PMID 30948266]; DDX24 (BioGRID) [PMID 30948266]; DDX39B (BioGRID) [PMID 30948266]; DDX3X (BioGRID) [PMID 30948266]; DDX41 (BioGRID) [PMID 30948266]; DDX42 (BioGRID) [PMID 30948266]; DDX47 (BioGRID) [PMID 30948266]; DDX5 (BioGRID) [PMID 30948266]; DDX50 (BioGRID) [PMID 30948266]; DDX52 (BioGRID) [PMID 30948266]; DDX54 (BioGRID) [PMID 30948266]; DDX56 (BioGRID) [PMID 30948266]; DDX6 (BioGRID) [PMID 30948266]; DEK (BioGRID) [PMID 30948266]; DENND4A (BioGRID) [PMID 30948266]; DFFA (BioGRID) [PMID 30948266].
BIRC3 interacts with DHCR24 (BioGRID) [PMID 30948266]; DHCR7 (BioGRID) [PMID 30948266]; DHX15 (BioGRID) [PMID 30948266]; DHX16 (BioGRID) [PMID 30948266]; DHX29 (BioGRID) [PMID 30948266]; DHX30 (BioGRID) [PMID 30948266]; DHX36 (BioGRID) [PMID 30948266]; DHX37 (BioGRID) [PMID 30948266]; DHX38 (BioGRID) [PMID 30948266]; DHX9 (BioGRID) [PMID 30948266]; DIABLO (IntAct/BioGRID/HPRD) [PMID 10929712, 12525502, 12571250, 14960576, 16282325, 18485876 and 5 more]; DIAPH1 (BioGRID) [PMID 30948266]; DIMT1 (BioGRID) [PMID 30948266]; DIS3 (BioGRID) [PMID 30948266]; DKC1 (BioGRID) [PMID 30948266]; DLAT (BioGRID) [PMID 30948266]; DLD (BioGRID) [PMID 30948266]; DLST (BioGRID) [PMID 30948266]; DNAH10 (BioGRID) [PMID 30948266]; DNAH5 (BioGRID) [PMID 30948266]; DNAJA1 (BioGRID) [PMID 30948266]; DNAJA2 (BioGRID) [PMID 30948266]; DNAJA3 (BioGRID) [PMID 30948266]; DNAJB1 (BioGRID) [PMID 30948266]; DNAJC11 (BioGRID) [PMID 30948266].
BIRC3 interacts with DNAJC7 (BioGRID) [PMID 30948266]; DNAJC8 (BioGRID) [PMID 30948266]; DNAJC9 (BioGRID) [PMID 30948266]; DNHD1 (BioGRID) [PMID 30948266]; DNM1L (BioGRID) [PMID 30948266]; DNMT1 (BioGRID) [PMID 30948266]; DNPEP (BioGRID) [PMID 30948266]; DNTTIP2 (BioGRID) [PMID 30948266]; DPM1 (BioGRID) [PMID 30948266]; DRG1 (BioGRID) [PMID 30948266]; DSC1 (BioGRID) [PMID 30948266]; DSG1 (BioGRID) [PMID 30948266]; DSG2 (BioGRID) [PMID 30948266]; DSP (BioGRID) [PMID 30948266]; DUOX2 (BioGRID) [PMID 30948266]; DUT (BioGRID) [PMID 30948266]; DYNC1H1 (BioGRID) [PMID 30948266]; DYNC1LI1 (BioGRID) [PMID 30948266]; DYNC2H1 (BioGRID) [PMID 30948266]; DZIP3 (IntAct/BioGRID) [PMID 22493164]; E2F1 (BIND/BioGRID) [PMID 11799067, 15574337, 21653699]; E2F2 (BIND) [PMID 15574337]; E2F3 (BIND) [PMID 15574337]; E2F4 (BIND) [PMID 11799067, 15525513, 15782160]; EBNA1BP2 (BioGRID) [PMID 30948266].
BIRC3 interacts with ECHS1 (BioGRID) [PMID 30948266]; EDC4 (BioGRID) [PMID 30948266]; EEA1 (BioGRID) [PMID 30948266]; EEF1A1 (BioGRID) [PMID 30948266]; EEF1B2 (BioGRID) [PMID 30948266]; EEF1D (BioGRID) [PMID 30948266]; EEF1G (BioGRID) [PMID 30948266]; EEF2 (BioGRID) [PMID 30948266]; EFTUD2 (BioGRID) [PMID 30948266]; EGFR (BioGRID) [PMID 23972990]; EGLN3 (BioGRID) [PMID 26612615]; EHD4 (BioGRID) [PMID 30948266]; EHMT1 (BioGRID) [PMID 30948266]; EIF2AK2 (BioGRID) [PMID 30948266]; EIF2B1 (BioGRID) [PMID 30948266]; EIF2S1 (BioGRID) [PMID 30948266]; EIF2S2 (BioGRID) [PMID 30948266]; EIF2S3 (BioGRID) [PMID 30948266]; EIF3A (BioGRID) [PMID 30948266]; EIF3B (BioGRID) [PMID 30948266]; EIF3CL (BioGRID) [PMID 30948266]; EIF3D (BioGRID) [PMID 30948266]; EIF3E (BioGRID) [PMID 30948266]; EIF3H (BioGRID) [PMID 30948266]; EIF3I (BioGRID) [PMID 30948266].
BIRC3 interacts with EIF3L (BioGRID) [PMID 30948266]; EIF3M (BioGRID) [PMID 30948266]; EIF4A1 (BioGRID) [PMID 30948266]; EIF4A3 (BioGRID) [PMID 30948266]; EIF4E (BioGRID) [PMID 30948266]; EIF4G1 (BioGRID) [PMID 30948266]; EIF4G2 (BioGRID) [PMID 30948266]; EIF5 (BioGRID) [PMID 30948266]; EIF5A (BioGRID) [PMID 30948266]; EIF5B (BioGRID) [PMID 30948266]; EIF6 (BioGRID) [PMID 30948266]; ELAVL1 (BioGRID) [PMID 30948266]; ELK1 (BIND) [PMID 15806162]; EMC1 (BioGRID) [PMID 30948266]; EMC2 (BioGRID) [PMID 30948266]; EMC8 (BioGRID) [PMID 30948266]; EMD (BioGRID) [PMID 30948266]; ENAH (BioGRID) [PMID 30948266]; ENO1 (BioGRID) [PMID 30948266]; EP300 (BIND) [PMID 15494311, 15893728]; EPB41L2 (BioGRID) [PMID 30948266]; EPHX1 (BioGRID) [PMID 30948266]; EPRS1 (BioGRID) [PMID 30948266]; ERAL1 (BioGRID) [PMID 30948266]; ERBB2 (BIND) [PMID 15380516].
BIRC3 interacts with ERCC3 (BIND) [PMID 15893730]; ERLIN2 (BioGRID) [PMID 30948266]; ERO1A (BioGRID) [PMID 30948266]; ERP29 (BioGRID) [PMID 30948266]; ERP44 (BioGRID) [PMID 30948266]; ESR1 (BIND) [PMID 15808510]; ESX1 (BIND) [PMID 15897875]; ESYT1 (BioGRID) [PMID 30948266]; ETF1 (BioGRID) [PMID 30948266]; ETFA (BioGRID) [PMID 30948266]; ETFB (BioGRID) [PMID 30948266]; EXOSC6 (BioGRID) [PMID 30948266]; EXOSC9 (BioGRID) [PMID 30948266]; EZR (BioGRID) [PMID 30948266]; F2 (BioGRID) [PMID 30948266]; FADD (HPRD) [PMID 12887920]; FAF2 (BioGRID) [PMID 30948266]; FANCD2 (BioGRID) [PMID 30948266]; FANCI (BioGRID) [PMID 30948266]; FAR1 (BioGRID) [PMID 30948266]; FARSA (BioGRID) [PMID 30948266]; FARSB (BioGRID) [PMID 30948266]; FASN (BioGRID) [PMID 30948266]; FASTKD2 (BioGRID) [PMID 30948266]; FBL (BioGRID) [PMID 30948266].
BIRC3 interacts with FBXO7 (HPRD) [PMID 16510124]; FEN1 (BioGRID) [PMID 30948266]; FH (BioGRID) [PMID 30948266]; FHL1 (BioGRID) [PMID 30948266]; FKBP3 (BioGRID) [PMID 30948266]; FKBP4 (BioGRID) [PMID 30948266]; FLII (BioGRID) [PMID 30948266]; FLNA (BioGRID) [PMID 30948266]; FLNB (BioGRID) [PMID 30948266]; FLOT1 (BioGRID) [PMID 30948266]; FLOT2 (BioGRID) [PMID 30948266]; FN3KRP (BioGRID) [PMID 30948266]; FTSJ3 (BioGRID) [PMID 30948266]; FUBP1 (BioGRID) [PMID 30948266]; FUBP3 (BioGRID) [PMID 30948266]; FUS (BioGRID) [PMID 30948266]; FXR1 (BioGRID) [PMID 30948266]; G3BP1 (BioGRID) [PMID 30948266]; G3BP2 (BioGRID) [PMID 30948266]; G6PD (BioGRID) [PMID 30948266]; GALNT5 (BioGRID) [PMID 30948266]; GANAB (BioGRID) [PMID 30948266]; GAPDH (BioGRID) [PMID 30948266]; GAPVD1 (BioGRID) [PMID 30948266]; GAR1 (BioGRID) [PMID 30948266].
BIRC3 interacts with GARS1 (BioGRID) [PMID 30948266]; GART (BioGRID) [PMID 30948266]; GAS1 (HPRD) [PMID 11906213]; GBA3 (BioGRID) [PMID 30948266]; GCN1 (BioGRID) [PMID 30948266]; GDI2 (BioGRID) [PMID 30948266]; GEMIN4 (BioGRID) [PMID 30948266]; GEMIN5 (BioGRID) [PMID 30948266]; GFM1 (BioGRID) [PMID 30948266]; GFPT1 (BioGRID) [PMID 30948266]; GGCT (BioGRID) [PMID 30948266]; GIGYF2 (BioGRID) [PMID 30948266]; GLMN (BioGRID) [PMID 29191979]; GLO1 (BioGRID) [PMID 30948266]; GLOD4 (BioGRID) [PMID 30948266]; GLS (BioGRID) [PMID 30948266]; GLUD1 (BioGRID) [PMID 30948266]; GLUL (BioGRID) [PMID 30948266]; GLYR1 (BioGRID) [PMID 30948266]; GNAS (BioGRID) [PMID 30948266]; GNB1 (BioGRID) [PMID 30948266]; GNB1L (BioGRID) [PMID 30948266]; GNL3 (BioGRID) [PMID 30948266]; GNL3L (BioGRID) [PMID 30948266]; GOLGA4 (BioGRID) [PMID 30948266].
BIRC3 interacts with GOT2 (BioGRID) [PMID 30948266]; GPD2 (BioGRID) [PMID 30948266]; GPI (BioGRID) [PMID 30948266]; GRSF1 (BioGRID) [PMID 30948266]; GRWD1 (BioGRID) [PMID 30948266]; GSK3B (BioGRID) [PMID 19698783]; GSPT1 (BioGRID/HPRD) [PMID 12865429, 30948266]; GSR (BioGRID) [PMID 30948266]; GSTP1 (BioGRID) [PMID 30948266]; GTF2B (BIND) [PMID 15897875]; GTF2I (BioGRID) [PMID 30948266]; GTF3C1 (BioGRID) [PMID 30948266]; GTF3C2 (BioGRID) [PMID 30948266]; GTF3C3 (BioGRID) [PMID 30948266]; GTF3C5 (BioGRID) [PMID 30948266]; GTPBP4 (BioGRID) [PMID 30948266]; H1-0 (BioGRID) [PMID 30948266]; H1-10 (BioGRID) [PMID 30948266]; H1-2 (BioGRID) [PMID 30948266]; H2AC21 (BioGRID) [PMID 30948266]; H2AC7 (BioGRID) [PMID 30948266]; H2AZ1 (BioGRID) [PMID 30948266]; H2BC15 (BioGRID) [PMID 30948266]; H2BC20P (BioGRID) [PMID 30948266]; H3-3A (BioGRID) [PMID 30948266].
BIRC3 interacts with H3-3B (BioGRID) [PMID 30948266]; H3-4 (BIND) [PMID 15494311]; H4C1 (BioGRID) [PMID 30948266]; H4C11 (BioGRID) [PMID 30948266]; H4C12 (BioGRID) [PMID 30948266]; H4C13 (BioGRID) [PMID 30948266]; H4C14 (BioGRID) [PMID 30948266]; H4C15 (BioGRID) [PMID 30948266]; H4C16 (BioGRID) [PMID 30948266]; H4C2 (BioGRID) [PMID 30948266]; H4C3 (BioGRID) [PMID 30948266]; H4C4 (BioGRID) [PMID 30948266]; H4C5 (BioGRID) [PMID 30948266]; H4C6 (BioGRID) [PMID 30948266]; H4C8 (BioGRID) [PMID 30948266]; H4C9 (BioGRID) [PMID 30948266]; HACD3 (BioGRID) [PMID 30948266]; HADHA (BioGRID) [PMID 30948266]; HADHB (BioGRID) [PMID 30948266]; HARS1 (BioGRID) [PMID 30948266]; HAT1 (BioGRID) [PMID 30948266]; HAX1 (BioGRID) [PMID 25275296, 30948266]; HCFC1 (BioGRID) [PMID 30948266]; HDAC1 (BioGRID) [PMID 30948266]; HDAC3 (BIND) [PMID 15494311, 15829968].
BIRC3 interacts with HDGF (BioGRID) [PMID 30948266]; HDLBP (BioGRID) [PMID 30948266]; HEATR1 (BioGRID) [PMID 30948266]; HIVEP1 (BioGRID) [PMID 30948266]; HK1 (BioGRID) [PMID 30948266]; HLA-A (BioGRID) [PMID 30948266]; HLA-C (BioGRID) [PMID 30948266]; HMGB1 (BioGRID) [PMID 30948266]; HMGCL (BioGRID) [PMID 30948266]; HNRNPA0 (BioGRID) [PMID 30948266]; HNRNPA1 (BioGRID) [PMID 30948266]; HNRNPA2B1 (BioGRID) [PMID 30948266]; HNRNPA3 (BioGRID) [PMID 30948266]; HNRNPAB (BioGRID) [PMID 30948266]; HNRNPC (BioGRID) [PMID 30948266]; HNRNPD (BioGRID) [PMID 30948266]; HNRNPDL (BioGRID) [PMID 30948266]; HNRNPF (BioGRID) [PMID 30948266]; HNRNPH1 (BioGRID) [PMID 30948266]; HNRNPH3 (BioGRID) [PMID 30948266]; HNRNPK (BioGRID) [PMID 30948266]; HNRNPL (BioGRID) [PMID 30948266]; HNRNPM (BioGRID) [PMID 30948266]; HNRNPR (BioGRID) [PMID 30948266]; HNRNPU (BioGRID) [PMID 30948266].
BIRC3 interacts with HNRNPUL1 (BioGRID) [PMID 30948266]; HNRNPUL2 (BioGRID) [PMID 30948266]; HPRT1 (BioGRID) [PMID 30948266]; HSD17B10 (BioGRID) [PMID 30948266]; HSD17B12 (BioGRID) [PMID 30948266]; HSD17B4 (BioGRID) [PMID 30948266]; HSDL2 (BioGRID) [PMID 30948266]; HSP90AB1 (BioGRID) [PMID 30948266]; HSP90AB4P (BioGRID) [PMID 30948266]; HSP90B1 (BioGRID) [PMID 30948266]; HSPA4 (BioGRID) [PMID 30948266]; HSPA4L (BioGRID) [PMID 30948266]; HSPA5 (BioGRID) [PMID 30948266]; HSPA8 (BioGRID) [PMID 30948266]; HSPA9 (BioGRID) [PMID 30948266]; HSPB1 (BioGRID) [PMID 30948266]; HSPBP1 (BioGRID) [PMID 30948266]; HSPD1 (BioGRID) [PMID 30948266]; HSPE1 (BioGRID) [PMID 30948266]; HSPH1 (BioGRID) [PMID 30948266]; HTRA2 (IntAct/BioGRID/HPRD) [PMID 11583623, 11604410, 12865429, 30948266]; HUWE1 (BioGRID) [PMID 30948266]; HYOU1 (BioGRID) [PMID 30948266]; IARS1 (BioGRID) [PMID 30948266]; IARS2 (BioGRID) [PMID 30948266].
BIRC3 interacts with IDE (BioGRID) [PMID 30948266]; IDH2 (BioGRID) [PMID 30948266]; IDH3A (BioGRID) [PMID 30948266]; IDH3B (BioGRID) [PMID 30948266]; IDH3G (BioGRID) [PMID 30948266]; IFI35 (BIND) [PMID 15380516]; IGF2BP1 (BioGRID) [PMID 30948266]; IK (BioGRID) [PMID 30948266]; IKBKB (BIND/IntAct/BioGRID) [PMID 15494311, 25241761]; IKBKE (BioGRID) [PMID 23453969]; IKBKG (IntAct/BioGRID/HPRD) [PMID 12867425, 18635759, 18931663, 19898473, 23524849]; ILF2 (BioGRID) [PMID 30948266]; ILF3 (BioGRID) [PMID 30948266]; IMMT (BioGRID) [PMID 30948266]; IMPDH2 (BioGRID) [PMID 30948266]; INCENP (BioGRID) [PMID 30948266]; IPO4 (BioGRID) [PMID 30948266]; IPO5 (BioGRID) [PMID 30948266]; IPO7 (BioGRID) [PMID 30948266]; IPO8 (BioGRID) [PMID 30948266]; IPO9 (BioGRID) [PMID 30948266]; IQGAP1 (BioGRID) [PMID 30948266]; IRF1 (BioGRID) [PMID 24464131, 29545793]; IRF5 (BioGRID) [PMID 25565375]; IRS4 (BioGRID) [PMID 30948266].
BIRC3 interacts with ITM2B (BioGRID) [PMID 30948266]; JARID2 (BioGRID) [PMID 30948266]; JUN (BIND) [PMID 15546613, 15806162]; JUP (BioGRID/HPRD) [PMID 16189514, 30948266]; KARS1 (BioGRID) [PMID 30948266]; KAT5 (BIND) [PMID 15829968]; KCTD12 (BioGRID) [PMID 30948266]; KCTD16 (BioGRID) [PMID 30948266]; KDM1A (BioGRID) [PMID 30948266]; KHDRBS1 (BioGRID) [PMID 30948266]; KHSRP (BioGRID) [PMID 30948266]; KIAA0586 (BioGRID) [PMID 30948266]; KIF11 (BioGRID) [PMID 30948266]; KIF23 (BioGRID) [PMID 30948266]; KIF27 (BioGRID) [PMID 30948266]; KIF3C (BioGRID) [PMID 30948266]; KIF5B (BioGRID) [PMID 30948266]; KIFC1 (BioGRID) [PMID 30948266]; KLF2 (BIND) [PMID 15735666]; KNTC1 (BioGRID) [PMID 30948266]; KPLCE (BioGRID) [PMID 30948266]; KPNA2 (BioGRID) [PMID 30948266]; KPNA6 (BioGRID) [PMID 30948266]; KPNB1 (BioGRID) [PMID 30948266]; KPRP (BioGRID) [PMID 30948266].
BIRC3 interacts with KRI1 (BioGRID) [PMID 30948266]; KRR1 (BioGRID) [PMID 30948266]; KTN1 (BioGRID) [PMID 30948266]; LANCL1 (BioGRID) [PMID 30948266]; LANCL2 (BioGRID) [PMID 30948266]; LAP3 (BioGRID) [PMID 30948266]; LARP1 (BioGRID) [PMID 30948266]; LARS1 (BioGRID) [PMID 30948266]; LBR (BioGRID) [PMID 30948266]; LDHA (BioGRID) [PMID 30948266]; LDHB (BioGRID) [PMID 30948266]; LETM1 (BioGRID) [PMID 30948266]; LIG3 (BioGRID) [PMID 30948266]; LILRA2 (HPRD) [PMID 12887920]; LIMA1 (BioGRID) [PMID 25569716]; LMAN1 (BioGRID) [PMID 30948266]; LMAN2 (BioGRID) [PMID 30948266]; LMNA (BioGRID) [PMID 30948266]; LMNB1 (BioGRID) [PMID 30948266]; LMNB2 (BioGRID) [PMID 30948266]; LONP1 (BioGRID) [PMID 30948266]; LRPPRC (BioGRID) [PMID 30948266]; LRRC47 (BioGRID) [PMID 30948266]; LRRC59 (BioGRID) [PMID 30948266]; LSG1 (BioGRID) [PMID 30948266].
BIRC3 interacts with LTBR (BioGRID/HPRD) [PMID 12571250, 33961781]; LTF (BioGRID) [PMID 30948266]; LUC7L3 (BioGRID) [PMID 30948266]; LYAR (BioGRID) [PMID 30948266]; MACROH2A1 (BioGRID) [PMID 30948266]; MAGEA11 (HPRD) [PMID 16189514]; MAGED2 (BioGRID) [PMID 30948266]; MAK16 (BioGRID) [PMID 30948266]; MALT1 (IntAct) [PMID 27070702]; MAP2K4 (HPRD) [PMID 18635759, 19898473]; MAP3K1 (BIND/HPRD) [PMID 15829968, 18635759]; MAP3K14 (HPRD) [PMID 18997792, 18997794]; MAP3K7 (HPRD) [PMID 18570872, 18635759, 19898473]; MAP4 (BioGRID) [PMID 30948266]; MAPK15 (BioGRID) [PMID 30948266]; MAPRE1 (BioGRID) [PMID 30948266]; MARCKS (BioGRID) [PMID 30948266]; MARS1 (BioGRID) [PMID 30948266]; MAST2 (BioGRID) [PMID 30948266]; MAT2A (BioGRID) [PMID 30948266]; MAT2B (BioGRID) [PMID 30948266]; MATR3 (BioGRID) [PMID 30948266]; MAVS (BioGRID) [PMID 20097753]; MBD1 (BIND) [PMID 14633992]; MBD2 (BIND) [PMID 14633992].
BIRC3 interacts with MBD3 (BIND/BioGRID) [PMID 14633992, 30948266]; MBTPS1 (BioGRID) [PMID 24464131]; MCCC2 (BioGRID) [PMID 30948266]; MCM2 (BioGRID) [PMID 30948266]; MCM3 (BioGRID) [PMID 30948266]; MCM4 (BioGRID) [PMID 30948266]; MCM5 (BioGRID) [PMID 30948266]; MCM6 (BioGRID) [PMID 30948266]; MCM7 (BioGRID) [PMID 30948266]; MCOLN2 (BioGRID) [PMID 30948266]; MDC1 (BioGRID) [PMID 30948266]; MDH1 (BioGRID) [PMID 30948266]; MDH2 (BioGRID) [PMID 30948266]; MDN1 (BioGRID) [PMID 30948266]; ME2 (BioGRID) [PMID 30948266]; MECP2 (BIND) [PMID 14633992]; MED1 (BIND) [PMID 15989967]; MFGE8 (BioGRID) [PMID 30948266]; MGAM2 (BioGRID) [PMID 30948266]; MIF (BioGRID) [PMID 30948266]; MISP3 (BioGRID) [PMID 30948266]; MKI67 (BioGRID) [PMID 30948266]; MLEC (BioGRID) [PMID 30948266]; MMP9 (BioGRID) [PMID 30948266]; MOGS (BioGRID) [PMID 30948266].
BIRC3 interacts with MPHOSPH8 (BioGRID) [PMID 30948266]; MRE11 (BioGRID) [PMID 30948266]; MRM3 (BioGRID) [PMID 30948266]; MROH8 (BioGRID) [PMID 30948266]; MRPL37 (BioGRID) [PMID 30948266]; MRPL4 (BioGRID) [PMID 30948266]; MRPL44 (BioGRID) [PMID 30948266]; MRPS27 (BioGRID) [PMID 30948266]; MRPS31 (BioGRID) [PMID 30948266]; MRPS34 (BioGRID) [PMID 30948266]; MRPS35 (BioGRID) [PMID 30948266]; MRPS9 (BioGRID) [PMID 30948266]; MRTO4 (BioGRID) [PMID 30948266]; MSH2 (BioGRID) [PMID 30948266]; MSH6 (BioGRID) [PMID 30948266]; MTA2 (BioGRID) [PMID 30948266]; MTCH2 (BioGRID) [PMID 30948266]; MTDH (BioGRID) [PMID 30948266]; MTHFD1 (BioGRID) [PMID 30948266]; MTHFD1L (BioGRID) [PMID 30948266]; MTOR (BioGRID) [PMID 30948266]; MTREX (BioGRID) [PMID 30948266]; MYBBP1A (BioGRID) [PMID 30948266]; MYBPC1 (BioGRID) [PMID 30948266]; MYC (BIND) [PMID 15856024].
BIRC3 interacts with MYCN (BIND) [PMID 15660126]; MYD88 (HPRD) [PMID 19898473]; MYH9 (BioGRID) [PMID 30948266]; MYL12A (BioGRID) [PMID 30948266]; MYL6 (BioGRID) [PMID 30948266]; MYO1B (BioGRID) [PMID 30948266]; MYO1C (BioGRID) [PMID 30948266]; MYO1D (BioGRID) [PMID 30948266]; NACA (BioGRID) [PMID 30948266]; NAMPT (BioGRID) [PMID 30948266]; NAP1L1 (BioGRID) [PMID 30948266]; NASP (BioGRID) [PMID 30948266]; NAT10 (BioGRID) [PMID 30948266]; NBR1 (BioGRID) [PMID 30948266]; NCAPD2 (BioGRID) [PMID 30948266]; NCAPG (BioGRID) [PMID 30948266]; NCBP1 (BioGRID) [PMID 30948266]; NCKAP1 (BioGRID) [PMID 30948266]; NCL (BioGRID) [PMID 30948266]; NCLN (BioGRID) [PMID 30948266]; NCOA3 (BIND) [PMID 15808510]; NCOA5 (BioGRID) [PMID 30948266]; NCOR1 (BIND) [PMID 15829968]; NCOR2 (BIND) [PMID 15494311]; NDC1 (BioGRID) [PMID 30948266].